# CYTOSKELETAL DYNAMICS AND INTRACELLULAR TRANSPORT

Organism: Homo sapiens
Source: Enrichr library CM4AI U2OS Protein Localization Assemblies
Set type: subunits of a protein complex or assembly
Resource: https://cm4ai.org/

Genes (47):
- AAMP (angio associated migratory cell protein)
- ANKRD54 (ankyrin repeat domain 54)
- ARHGEF28 (Rho guanine nucleotide exchange factor 28)
- CDK16 (cyclin dependent kinase 16)
- CENPE (centromere protein E)
- CHFR (checkpoint with forkhead and ring finger domains)
- CRACDL (CRACD like)
- CRY1 (cryptochrome circadian regulator 1)
- CRYBB3 (crystallin beta B3)
- DPY19L3 (dpy-19 like C-mannosyltransferase 3)
- DTNBP1 (dystrobrevin binding protein 1)
- EHD2 (EH domain containing 2)
- EML4 (EMAP like 4)
- ERP29 (endoplasmic reticulum protein 29)
- FBXL20 (F-box and leucine rich repeat protein 20)
- FBXO30 (F-box protein 30)
- GIGYF1 (GRB10 interacting GYF protein 1)
- GYS1 (glycogen synthase 1)
- IFT22 (intraflagellar transport 22)
- IFT43 (intraflagellar transport 43)
- IQCB1 (IQ motif containing B1)
- KIAA1671 (KIAA1671)
- KIF18A (kinesin family member 18A)
- KIFAP3 (kinesin associated protein 3)
- MRRF (mitochondrial ribosome recycling factor)
- NAP1L1 (nucleosome assembly protein 1 like 1)
- NUAK1 (NUAK family kinase 1)
- OFD1 (OFD1 centriole and centriolar satellite protein)
- PLCD1 (phospholipase C delta 1)
- RELL1 (RELT like 1)
- SKA1 (spindle and kinetochore associated complex subunit 1)
- SPTLC3 (serine palmitoyltransferase long chain base subunit 3)
- SYNJ2 (synaptojanin 2)
- SYTL5 (synaptotagmin like 5)
- TMEM25 (transmembrane protein 25)
- TMT1B (thiol methyltransferase 1B)
- TNKS2 (tankyrase 2)
- TRMT112 (tRNA methyltransferase activator subunit 11-2)
- TUBA4A (tubulin alpha 4a)
- TUBB (tubulin beta class I)
- TUBB2A (tubulin beta 2A class IIa)
- TUBB3 (tubulin beta 3 class III)
- VPS13C (vacuolar protein sorting 13 homolog C)
- VPS45 (vacuolar protein sorting 45 homolog)
- WDR11 (WD repeat domain 11)
- WWC2 (WW and C2 domain containing 2)
- ZDHHC18 (zDHHC palmitoyltransferase 18)
